benign adult familial myoclonic epilepsy
Homo sapiens, GenCC gene-disease validity submissions

Identifier: MONDO:0019448

Genes (8):
- CNTN2 (contactin 2): supportive (autosomal dominant, Orphanet) PMID:23518707
- YEATS2 (YEATS domain containing 2): supportive (autosomal dominant, Orphanet) PMID:31539032
- RAPGEF2 (Rap guanine nucleotide exchange factor 2): supportive (autosomal dominant, Orphanet) PMID:29507423
- TNRC6A (trinucleotide repeat containing adaptor 6A): supportive (autosomal dominant, Orphanet) PMID:29507423 PMID:33040085
- ADRA2B (adrenoceptor alpha 2B): supportive (autosomal dominant, Orphanet) PMID:24114805
- CTNND2 (catenin delta 2): supportive (autosomal dominant, Orphanet) PMID:29127138
- MARCHF6 (membrane associated ring-CH-type finger 6): supportive (autosomal dominant, Orphanet) PMID:31664039
- SAMD12 (sterile alpha motif domain containing 12): supportive (autosomal dominant, Orphanet) PMID:29939203
